Compound: IOBENGUANE
Species: Homo sapiens
Database: Probes & Drugs

Targets (17):
- ADRA1A (adrenoceptor alpha 1A): cellular pActivity 4.97
- ADRA2A (adrenoceptor alpha 2A): biochemical pActivity 6.31
- CYP1A2 (cytochrome P450 family 1 subfamily A member 2): biochemical pActivity 4.9
- CYP2D6 (cytochrome P450 family 2 subfamily D member 6 (gene/pseudogene)): biochemical pActivity 4.8
- DRD1 (dopamine receptor D1): biochemical pActivity 4.87
- DRD3 (dopamine receptor D3): biochemical pActivity 5.09
- HIF1A (hypoxia inducible factor 1 subunit alpha): biochemical pActivity 4.9
- HTR1A (5-hydroxytryptamine receptor 1A): biochemical pActivity 5.61
- LEF: biochemical pActivity 4.9
- LMNA (lamin A/C): biochemical pActivity 4.45
- MAOA (monoamine oxidase A): biochemical pActivity 4.58
- NFO: biochemical pActivity 5.3
- OPRM1 (opioid receptor mu 1): biochemical pActivity 4.66
- PMP22 (peripheral myelin protein 22): biochemical pActivity 4.52
- SLC6A2 (solute carrier family 6 member 2): substrate, modulator; biochemical pActivity 5.06; drug target
- SLC6A3 (solute carrier family 6 member 3): biochemical pActivity 5.2
- THPO (thrombopoietin): biochemical pActivity 5.8
